Organism: Homo sapiens
Source: miEAA, HMDD precursor

microRNAs (18):
- hsa-mir-223
- hsa-mir-187
- hsa-mir-20a
- hsa-mir-498
- hsa-mir-149
- hsa-mir-18a
- hsa-mir-143
- hsa-mir-19a
- hsa-mir-181a-2
- hsa-let-7e
- hsa-mir-224
- hsa-mir-874
- hsa-mir-205
- hsa-mir-146a
- hsa-mir-17
- hsa-mir-375
- hsa-mir-126
- hsa-mir-155

microRNA set: Allergic Rhinitis
